Organism: Homo sapiens
Source: Harmonizome dataset HMDB Metabolites of Enzymes
Set type: metabolite
Association: protein-metabolite associations by manual literature curation
Measurement: association by literature curation

Genes (34):
APOA1 APOA4 APOA5 APOB APOC3 APOE CD36 CEL CES1 CETP CPT1A CPT1B CPT2 DGAT1 DGAT2 LIPA LIPC LIPE LIPF LIPG LPL MGLL MOGAT1 MOGAT2 MOGAT3
MTTP P4HB PLB1 PNLIP PNLIPRP1 PNLIPRP2 PNPLA3 PNPLA4 SLC27A1

Gene set: TG(18:1(9Z)/18:3(9Z,12Z,15Z)/20:5(5Z,8Z,11Z,14Z,17Z))
Link: http://www.hmdb.ca/metabolites/HMDB50177
